Dofetilide
Homo sapiens, DSigDB

Evidence: ChEMBL activity

Targets (5):
- CYP1A2 (cytochrome P450 family 1 subfamily A member 2)
- CYP2C19 (cytochrome P450 family 2 subfamily C member 19)
- CYP2C9 (cytochrome P450 family 2 subfamily C member 9)
- CYP2D6 (cytochrome P450 family 2 subfamily D member 6 (gene/pseudogene))
- CYP3A4 (cytochrome P450 family 3 subfamily A member 4)
